Gene set: stx6
Organism: Homo sapiens
Source: Harmonizome dataset GeneRIF Biological Term Annotations
Set type: biological term
Association: gene-biological term associations from literature-supported statements describing functions of genes
Measurement: association by literature curation
syntaxin 6.  (NCBI Entrez Gene Database, 10228)

Genes (9):
CFTR STX6 VAMP4 MDM2 GOPC MARCHF2 COG6 ATP11B TP53
